NAD-dependent histone H3K56 deacetylase activity (GO:0140765)
Mus musculus, miEAA, GO Annotations indirect mature

microRNAs (2):
mmu-miR-1192, mmu-miR-495-3p
